Organism: Mus musculus (genes given as human orthologs)
Source: Harmonizome dataset MPO Gene-Phenotype Associations
Set type: phenotype
Association: gene-phenotype associations from phenotyping studies of knockout mice
Measurement: association by various assays depending on phenotype

Genes (185):
ABCA7, ACACB, ACHE, ACOT13, ADCYAP1, ADIPOR1, ADIPOR2, AEBP1, AGPAT2, AKT2, ALMS1, AMER1, ANGPTL2, ANKRD26, APOC3, APOE, ARHGAP1, ARHGAP5, ARID5B, B4GALT1, BAG3, BBS4, BMAL1, BRAF, BRCA1,
BRS3, BSCL2, BUB1B, C3, CAV1, CBL, CBY1, CDKAL1, CEBPA, CES1, CHD2, CIDEA, CIDEC, CISD2, CNOT3, COL5A3, CREBBP, CRTC1, CSF2, CSHL1, CXCL14, DGAT2, DHCR24, DNAJC15, DOCK7,
DSG4, E2F3, EBF1, EFEMP1, EIF4EBP1, EPG5, ERCC1, ESR1, EWSR1, FABP5, FBN1, FEN1, FFAR4, FGF21, FGL1, GABBR1, GATM, GDF15, GDF3, GHR, GLRA1, GNAS, GPD2, GPRC6A, GPSM1,
GUCY2C, GUSB, HDC, HELLS, HNF1A, HRH1, HTR2C, HTR4, ID2, IGFBP3, IKBKG, IL18, INS, INSIG1, ITPRID2, KCNJ11, KDM3A, KL, KRT71, LBR, LCLAT1, LEF1, LEP, LIPA, LIPE,
LMNA, LPIN1, MAPK8, MARK2, MARK3, MBD5, MCOLN1, MIR378A, MLXIPL, MPV17, MYC, NCOA3, NCOR2, NIPBL, NOS2, NOS3, NPY2R, NPY4R, NPY6RP, NQO1, NR2C2, NTSR1, OPA3, OSMR, PCK1,
PCSK1, PDYN, PGF, PHF2, PHYH, PLA2G1B, PLIN1, PLIN2, PLVAP, PNPLA2, POLG, POU3F2, PPARD, PPARG, PPARGC1B, PRKAR2B, PRLH, PTPN1, PYY, RAI1, RASSF9, RBL1, RHBDF1, RLN3, RPS6KA3,
SAMD4A, SCD, SERPINE1, SERTAD2, SGMS1, SH3KBP1, SH3PXD2B, SIK3, SIM1, SIRT1, SIRT6, SIRT7, SLC16A1, SMTN, SQSTM1, SRA1, STEAP4, TBC1D1, TERF2IP, TGFB1, TK2, TKT, TMEFF2, TMUB1, TNS2,
TP53, TRPV1, TWIST2, UCP1, VGF, WRN, XDH, ZDHHC13, ZFP36, ZMPSTE24

Gene list: abnormal white adipose tissue amount
anomaly in the quantity of the white fat-storing cells/tissue (Mammalian Phenotype Ontology, MP_0001781)
Link: http://www.informatics.jax.org/searches/Phat.cgi?id=MP:0001781
